PMC3127207__F2
Homo sapiens, Harmonizome dataset PFOCR Pathway Figure Associations 2024

Luteolin Effects on Estrogen Signaling Pathway (ESP) Genes (Pathway Figure Optical Character Recognition, )

Study: PMC3127207
Link: https://pfocr.wikipathways.org/figures/PMC3127207__F2.html
Set type: pathway
Association: protein-pathway associations extracted from figures in published literature
Measurement: association by literature curation

Genes (16):
PCK2, HDAC3, TBP, SMARCA4, CRAT, IGFBP1, GRIP1, DDX5, NCOR1, GRB2, SRC, PELP1, NCOR2, PGR, CARM1, NRP1
